Norovirus Hu/GII.4/NIHIC17.5/2012/USA NTPase (gene: POL)
Homo sapiens, Enrichr library Virus-Host PPI P-HIPSTer 2020

Set type: human proteins that interact, or are predicted to interact, with a virus or viral protein
Resource: http://phipster.org/

Genes (27):
- AFG2B (AAA ATPase AFG2B)
- ATAD1 (ATPase family AAA domain containing 1)
- ATAD3A (ATPase family AAA domain containing 3A)
- BCS1L (BCS1 ubiquinol-cytochrome c reductase complex chaperone)
- BRCA1 (BRCA1 DNA repair associated)
- CBX5 (chromobox 5)
- FIGNL1 (fidgetin like 1)
- GRB2 (growth factor receptor bound protein 2)
- ORC4 (origin recognition complex subunit 4)
- PSMC1 (proteasome 26S subunit, ATPase 1)
- PSMC2 (proteasome 26S subunit, ATPase 2)
- PSMC4 (proteasome 26S subunit, ATPase 4)
- PSMC5 (proteasome 26S subunit, ATPase 5)
- PSMC6 (proteasome 26S subunit, ATPase 6)
- SPG7 (SPG7 matrix AAA peptidase subunit, paraplegin)
- SRC (SRC proto-oncogene, non-receptor tyrosine kinase)
- STAT1 (signal transducer and activator of transcription 1)
- STAT3 (signal transducer and activator of transcription 3)
- TAP2 (transporter 2, ATP binding cassette subfamily B member)
- TK1 (thymidine kinase 1)
- VCP (valosin containing protein)
- YWHAB (tyrosine 3-monooxygenase/tryptophan 5-monooxygenase activation protein beta)
- YWHAE (tyrosine 3-monooxygenase/tryptophan 5-monooxygenase activation protein epsilon)
- YWHAG (tyrosine 3-monooxygenase/tryptophan 5-monooxygenase activation protein gamma)
- YWHAH (tyrosine 3-monooxygenase/tryptophan 5-monooxygenase activation protein eta)
- YWHAQ (tyrosine 3-monooxygenase/tryptophan 5-monooxygenase activation protein theta)
- YWHAZ (tyrosine 3-monooxygenase/tryptophan 5-monooxygenase activation protein zeta)
